eukaryotic translation initiation factor 3 complex, eIF3e
Gallus gallus, Gene Ontology annotations

An eukaryotic translation initiation factor 3 complex that contains the PCI-domain protein eIF3e.

Identifier: GO:0071540
Synonyms: eIF3e-containing eukaryotic translation initiation factor 3 complex
Parent terms: is a eukaryotic translation initiation factor 3 complex
Aspect: cellular component
Evidence codes: IBA biological aspect of ancestor; IEA electronic annotation

Genes annotated directly (2):
- EIF3A (eukaryotic translation initiation factor 3 subunit A): part of, IBA
- EIF3E (eukaryotic translation initiation factor 3 subunit E): part of, IEA; IBA
